Organism: Homo sapiens
Source: DGIdb

Targets (21):
- TUBB (tubulin beta class I): inhibitor; ChEMBL, GuideToPharmacology, TEND
- TUBB4A (tubulin beta 4A class IVa): inhibitor; ChEMBL
- TUBA4A (tubulin alpha 4a): inhibitor; ChEMBL
- TUBB8 (tubulin beta 8 class VIII): inhibitor; ChEMBL
- TUB (TUB bipartite transcription factor): TTD
- TUBB2B (tubulin beta 2B class IIb): inhibitor; ChEMBL
- TUBA3E (tubulin alpha 3e): inhibitor; ChEMBL
- ERBB2 (erb-b2 receptor tyrosine kinase 2): FDA, PharmGKB
- TUBB4B (tubulin beta 4B class IVb): inhibitor; ChEMBL
- TUBB1 (tubulin beta 1 class VI): inhibitor; ChEMBL, TEND
- TUBB3 (tubulin beta 3 class III): inhibitor; ChEMBL, TdgClinicalTrial
- TUBA3C (tubulin alpha 3c): inhibitor; ChEMBL
- TUBB2A (tubulin beta 2A class IIa): inhibitor; ChEMBL
- TUBA1A (tubulin alpha 1a): inhibitor; ChEMBL
- PGR (progesterone receptor): FDA, PharmGKB
- ESR1 (estrogen receptor 1): FDA, PharmGKB
- TUBB6 (tubulin beta 6 class V): inhibitor; ChEMBL
- CYP3A4 (cytochrome P450 family 3 subfamily A member 4): NCI
- TUBA1C (tubulin alpha 1c): inhibitor; ChEMBL
- ESR2 (estrogen receptor 2): PharmGKB
- TUBA1B (tubulin alpha 1b): inhibitor; ChEMBL

Compound: IXABEPILONE
